Human hepatitis A virus Hu/Los Angelos/LA/1975: curated Gene Ontology annotations
Source: UniProt-GOA
Evidence codes: ISS sequence or structural similarity

5'-3' RNA polymerase activity (molecular function, GO:0034062)
- P06441 (Genome polyprotein): enables, ISS

ribonucleoside triphosphate phosphatase activity (molecular function, GO:0017111)
- P06441: enables, ISS

host cell cytoplasm (cellular component, GO:0030430)
- P06441: located in, ISS

host cell cytoplasmic vesicle membrane (cellular component, GO:0044162)
- P06441: located in, ISS

host cell membrane (cellular component, GO:0033644)
- P06441: located in, ISS

host cell mitochondrial outer membrane (cellular component, GO:0044193)
- P06441: located in, ISS
